# muscle tissue development

Organism: Homo sapiens
Source: Harmonizome dataset GO Biological Process Annotations 2015
Set type: biological process

The progression of muscle tissue over time, from its initial formation to its mature state. Muscle tissue is a contractile tissue made up of actin and myosin fibers. (Gene Ontology, GO_0060537)

Genes (91):
- ALDH1A2 (aldehyde dehydrogenase 1 family member A2)
- BMP4 (bone morphogenetic protein 4)
- CACNA1S (calcium voltage-gated channel subunit alpha1 S)
- CASQ1 (calsequestrin 1)
- CAV1 (caveolin 1)
- CDC42 (cell division cycle 42)
- CDK5 (cyclin dependent kinase 5)
- CFLAR (CASP8 and FADD like apoptosis regulator)
- COL14A1 (collagen type XIV alpha 1 chain)
- COL19A1 (collagen type XIX alpha 1 chain)
- CSRP3 (cysteine and glycine rich protein 3)
- DCN (decorin)
- DLG1 (discs large MAGUK scaffold protein 1)
- DSG2 (desmoglein 2)
- ENG (endoglin)
- EP300 (EP300 lysine acetyltransferase)
- EYA1 (EYA transcriptional coactivator and phosphatase 1)
- EYA2 (EYA transcriptional coactivator and phosphatase 2)
- FLNB (filamin B)
- FOXL2 (forkhead box L2)
- FOXP2 (forkhead box P2)
- GATA4 (GATA binding protein 4)
- GJA5 (gap junction protein alpha 5)
- GJC1 (gap junction protein gamma 1)
- GPCPD1 (glycerophosphocholine phosphodiesterase 1)
- HLX (H2.0 like homeobox)
- HOXD10 (homeobox D10)
- HOXD9 (homeobox D9)
- HSPG2 (heparan sulfate proteoglycan 2)
- ID2 (inhibitor of DNA binding 2)
- IGSF8 (immunoglobulin superfamily member 8)
- IHH (Indian hedgehog signaling molecule)
- ITGA7 (integrin subunit alpha 7)
- ITGA8 (integrin subunit alpha 8)
- MAML1 (mastermind like transcriptional coactivator 1)
- MAPK14 (mitogen-activated protein kinase 14)
- MBNL1 (muscleblind like splicing regulator 1)
- MEF2C (myocyte enhancer factor 2C)
- MEOX2 (mesenchyme homeobox 2)
- MET (MET proto-oncogene, receptor tyrosine kinase)
- MRTFB (myocardin related transcription factor B)
- MSC (musculin)
- MYF5 (myogenic factor 5)
- MYF6 (myogenic factor 6)
- MYH14 (myosin heavy chain 14)
- MYL11 (myosin light chain 11)
- MYL3 (myosin light chain 3)
- MYL6 (myosin light chain 6)
- MYL6B (myosin light chain 6B)
- MYOD1 (myogenic differentiation 1)
- MYOG (myogenin)
- NDUFV2 (NADH:ubiquinone oxidoreductase core subunit V2)
- NF1 (neurofibromin 1)
- NKX2-5 (NK2 homeobox 5)
- NOTCH1 (notch receptor 1)
- NPHS1 (NPHS1 adhesion molecule, nephrin)
- NPRL3 (NPR3 like, GATOR1 complex subunit)
- NR2F2 (nuclear receptor subfamily 2 group F member 2)
- NRG1 (neuregulin 1)
- OSR1 (odd-skipped related transcription factor 1)
- PDGFRB (platelet derived growth factor receptor beta)
- PITX1 (paired like homeodomain 1)
- PITX2 (paired like homeodomain 2)
- PKD2 (polycystin 2, transient receptor potential cation channel)
- PLN (phospholamban)
- PPP1R13L (protein phosphatase 1 regulatory subunit 13 like)
- PTEN (phosphatase and tensin homolog)
- RBP4 (retinol binding protein 4)
- RXRG (retinoid X receptor gamma)
- SEMA3C (semaphorin 3C)
- SGCD (sarcoglycan delta)
- SGCG (sarcoglycan gamma)
- SGCZ (sarcoglycan zeta)
- SHH (sonic hedgehog signaling molecule)
- SIN3B (SIN3 transcription regulator family member B)
- SIX1 (SIX homeobox 1)
- SIX4 (SIX homeobox 4)
- SRPK3 (SRSF protein kinase 3)
- STRA6 (signaling receptor and transporter of retinol STRA6)
- SVIL (supervillin)
- TAFAZZIN (tafazzin, phospholipid-lysophospholipid transacylase)
- TBX18 (T-box transcription factor 18)
- TBX2 (T-box transcription factor 2)
- TBX5 (T-box transcription factor 5)
- TCF21 (transcription factor 21)
- TIPARP (TCDD inducible poly(ADP-ribose) polymerase)
- TP63 (tumor protein p63)
- VAMP5 (vesicle associated membrane protein 5)
- VGLL2 (vestigial like family member 2)
- ZBTB18 (zinc finger and BTB domain containing 18)
- ZFAND5 (zinc finger AN1-type containing 5)

Link: http://amigo.geneontology.org/amigo/term/GO:0060537
